brassinosteroid biosynthetic process
Arabidopsis thaliana, Gene Ontology annotations

The chemical reactions and pathways resulting in the formation of brassinosteroids, any of a group of steroid derivatives that occur at very low concentrations in plant tissues and may have hormone-like effects.

Identifier: GO:0016132
Synonyms: brassinosteroid anabolism; brassinosteroid biosynthesis; brassinosteroid formation; brassinosteroid synthesis
Parent terms: is a phytosteroid biosynthetic process; is a brassinosteroid metabolic process
Aspect: biological process
Evidence codes: IBA biological aspect of ancestor; IDA direct assay; IEA electronic annotation; IMP mutant phenotype; TAS traceable author statement

Genes annotated directly (13):
- BAT1: acts upstream of or within, IMP PMID:23020607; IMP PMID:23071642 | involved in, IMP PMID:23204503; IEA
- BEN1 (NAD(P)-binding Rossmann-fold superfamily protein): involved in, IEA
- BR6OX1 (brassinosteroid-6-oxidase 1): acts upstream of or within, IDA PMID:11402205; TAS PMID:12226529 | involved in, IBA; IEA
- BR6OX2 (brassinosteroid-6-oxidase 2): acts upstream of or within, IDA PMID:15710611 | involved in, IBA; IEA
- CPD (Cytochrome P450 superfamily protein): acts upstream of or within, IMP PMID:8612270 | involved in, IBA; IEA
- CYP724A1 (cytochrome P450, family 724, subfamily A, polypeptide 1): acts upstream of or within, IMP PMID:22196800 | involved in, IBA
- CYP90D1 (cytochrome P450, family 90, subfamily D, polypeptide 1): acts upstream of or within, IMP PMID:15703058 | involved in, IBA; IEA
- DET2 (3-oxo-5-alpha-steroid 4-dehydrogenase family protein): acts upstream of or within, IDA PMID:10398719; IMP PMID:8602526 | involved in, IBA; IEA
- DWF1 (cell elongation protein / DWARF1 / DIMINUTO (DIM)): acts upstream of or within, IDA PMID:10069828; IMP PMID:10069828; IMP PMID:9761794
- DWF4 (Cytochrome P450 superfamily protein): acts upstream of or within, IMP PMID:19741050; IMP PMID:9490746 | involved in, IBA; IEA
- DWF5 (Ergosterol biosynthesis ERG4/ERG24 family): acts upstream of or within, IMP PMID:10758495 | involved in, IBA
- ROT3 (Cytochrome P450 superfamily protein): acts upstream of or within, IMP PMID:15703058 | involved in, IBA; IEA
- STE1 (sterol 1): acts upstream of or within, IMP PMID:9927639

Genes annotated directly: involved in, IBA (10):
- AT1G73340 (Cytochrome P450 superfamily protein)
- AT3G44970 (Cytochrome P450 superfamily protein)
- CYP702A2 (cytochrome P450, family 702, subfamily A, polypeptide 2)
- CYP702A3 (cytochrome P450, family 702, subfamily A, polypeptide 3)
- CYP702A5 (cytochrome P450, family 702, subfamily A, polypeptide 5)
- CYP702A6 (cytochrome P450, family 702, subfamily A, polypeptide 6)
- CYP702A8 (cytochrome P450, family 702, subfamily A, polypeptide 8)
- CYP708A1 (cytochrome P450 family protein)
- CYP708A2 (cytochrome P450, family 708, subfamily A, polypeptide 2)
- CYP87A2 (cytochrome P450, family 87, subfamily A, polypeptide 2)
